glutamate receptor binding (GO:0035254)
Caenorhabditis elegans, WormEnrichr library GO Molecular Function GeneRIF Predicted zscore

Set type: genes predicted for the term from their co-expression with genes already linked to it

Genes (200):
ZC581.9, F54G2.1, lgc-46, snt-4, egl-10, dyn-1, nrsn-1, drn-1, pll-1, unc-41, C29H12.6, unc-14, clh-2, nlp-18, mpz-1, gbb-1, lgc-39, ptl-1, egl-2, unc-9, dgk-1, sipa-1, flp-9, frpr-9, eat-4,
rga-6, kin-1, W05F2.7, kvs-3, dop-2, pkc-1, trk-1, cmk-1, pde-4, F28E10.1, acy-2, jip-1, twk-2, F32B5.7, camt-1, cah-6, amt-3, aat-5, ilcr-1, W05H12.1, npr-10, lin-14, clip-1, pghm-1, pdfr-1,
gar-2, mgl-3, kin-2, lev-10, unc-1, trp-2, kcc-2, K05F1.6, T04C9.1, glc-3, tyra-3, dmsr-1, cdka-1, unc-10, unc-77, F20D6.8, tmem-132, shl-1, nrx-1, slo-2, jnk-1, Y54G2A.26, aex-3, daf-37, gbb-2,
nlp-13, tag-180, sul-2, DH11.5, unc-13, nep-11, rgs-6, M03C11.1, scd-2, ubc-17, ida-1, grk-2, unc-80, unc-16, tpa-1, sbt-1, unc-7, unc-79, cab-1, lron-5, tbc-8, ptp-3, glb-25, twk-17, pde-3,
T28D6.5, plc-1, lgc-56, C03H5.6, zfh-2, npr-7, nep-21, aexr-3, pitp-1, egl-8, dmsr-8, kcnl-3, unc-18, dkf-2, marc-5, prhg-1, unc-36, F54C9.7, T07F12.4, cal-4, tax-6, F19C6.3, F21D12.3, dop-5, nca-2,
klp-4, apt-9, ckr-2, glb-24, F10E7.9, madd-4, gar-1, C26D10.6, nssp-70, olrn-1, lec-3, unc-2, pde-1, cha-1, gpa-7, npr-16, ncx-4, H10E21.5, gpcp-1, unc-64, dgk-3, gnrr-4, nep-26, K09E4.4, unc-104,
VM106R.1, cest-19, flp-1, unc-58, ccb-1, nlp-14, abts-3, dgk-5, hif-1, npr-28, unc-17, cpna-5, fmil-1, unc-25, arcp-1, T12A7.2, rab-3, exp-2, inx-1, npr-2, syd-1, lgc-50, sad-1, tom-1, kcnl-1,
lfi-1, frm-8, rbf-1, mfsd-6, gpr-158, seb-3, nhr-88, mca-3, mec-1, ZK265.7, srsy-2, pdf-1, lim-9, nhr-6, K02F2.5, glr-5, bug-1, slo-1, unc-103, rpy-1, unc-73, rimb-1, daf-5, qui-1, egl-21
